# positive regulation of dendritic cell chemotaxis (GO:2000510)

Organism: Mus musculus
Source: miEAA, GO Annotations indirect mature

microRNAs (11):
mmu-miR-129-5p, mmu-miR-149-5p, mmu-miR-202-3p, mmu-miR-297a-5p, mmu-miR-297b-5p, mmu-miR-297c-5p, mmu-miR-375-3p, mmu-miR-455-5p, mmu-miR-669h-3p, mmu-miR-669k-3p, mmu-miR-675-3p
